Phenotype: muscle cell of abdominal 3 dorsal oblique muscle 2
Species: Drosophila melanogaster
Database: FlyBase phenotype annotations (phenotypic class, or the anatomical structure affected)
Description: Any muscle cell (FBbt:00005074) that is part of some abdominal 3 dorsal oblique muscle 2 (FBbt:00058556).
Identifier: FBbt:00000740
Synonyms: A3 DO2 cell
Parent terms: is a muscle cell of A1-7 dorsal oblique muscle 2; is a abdominal 3 dorsal oblique muscle cell; part of abdominal 3 dorsal oblique muscle 2

Genes whose perturbation gives this phenotype (2):
- numb (numb): numb<15> PMID:16139215; numb<unspecified> PMID:9739121
- Dr (Drop): Dr<Δ68> PMID:9486795
